Organism: Homo sapiens
Source: miEAA, miRPathDB GO Biological process mature

microRNAs (4):
hsa-miR-125a-5p, hsa-miR-145-5p, hsa-miR-223-3p, hsa-miR-3191-5p

microRNA set: protein processing
